Organism: Mus musculus (genes given as human orthologs)
Source: Harmonizome dataset MPO Gene-Phenotype Associations
Set type: phenotype
Association: gene-phenotype associations from phenotyping studies of knockout mice
Measurement: association by various assays depending on phenotype

Genes (216):
ABCA1 ABCG5 ABRAXAS2 ACSL4 ADAMTS13 ADD1 AGL AHCYL1 AIF1 AMPD1 ANK1 ANXA7 AP3B1 AP3D1 AP4E1 APOE ARID4A ARRB2 ASPM ASXL1 ATP4A BACH2 BAG1 BAK1 BBS5
BCL2L1 BCL2L11 BLOC1S4 BLOC1S5 BLOC1S6 BMAL1 C1GALT1 CBFB CBL CD47 CDKN1C CLEC10A CLEC1B CLIC1 CLK1 COL4A3 CRLF3 CTSG DCC DKC1 DOCK7 DTNBP1 DZANK1 EGR1 ELMOD1
ENC1 ENTPD1 EP300 ERG FANCA FANCC FBXO11 FBXO7 FCER1G FGF2 FLT3 FOXP3 FYB1 GALC GATA1 GHRHR GIMAP1-GIMAP5 GP1BA GP1BB GP9 GPR107 HBA1 HBP1 HBZ HPRT1
HPS1 HPS3 HPS4 HPS5 HYAL2 ID1 IL6ST INPP5D ITGA2B ITGAL ITGB2 JAK1 JAK2 KISS1R KIT KMT2A KMT2E KPNA1 KXD1 LAIR1 LAMC3 LCN2 LIF LMO2 LYL1
LYN LYST MAFG MDM4 MECOM MEIS1 METTL24 MFAP2 MLLT3 MPIG6B MPL MTUS1 MYB MYH9 MYSM1 NBEAL2 NCOA3 NDFIP2 NFE2 NFE2L2 NGFR NHP2 NLRP3 NPM1 NQO2
ORAI1 OSMR OXR1 PDGFB PDGFRB PDLIM1 PEDS1 PEX3 PF4 PGM3 PHF20 PHTF2 PIK3C2A PIK3CG PITX3 PLD1 PLEK PRF1 PRKAB1 PRKDC PROCR PROS1 PSPH PTGS2 PTTG1
RAB27A RAB27B RABGGTA RAD50 RANBP10 RASA3 RC3H1 RHOF RPL27A RRM2B RTBDN RUNX1 SAMD9L SERPINB2 SH2B3 SIRPA SIRT2 SLC19A2 SLC25A21 SLC35D3 SLC38A10 SLC4A1 SLC7A11 SLX4 SMAP1
SNAI2 SNAP47 SOCS1 SPSB2 SQSTM1 ST3GAL4 STEAP3 STIM1 STX11 SUZ12 SVIL SYT1 SYTL1 TET2 THBS2 THPO TOM1L2 TP53 TPMT TREML1 TSPAN33 TTC7A TUBB1 TWF1 TWSG1
UNC13D UNC93B1 USP18 USP38 WAS WDR1 WDR37 WDTC1 WTAP XBP1 ZC3H12A ZFP36 ZFP36L2 ZFPM1 ZNF182 ZNF385A

Gene list: abnormal platelet morphology
An anomaly in platelet form, ultrastructure, or intracellular organelles. (Human Phenotype Ontology, HP_0011875)
Link: http://www.informatics.jax.org/searches/Phat.cgi?id=MP:0004720
